Organism: Homo sapiens
Source: miEAA, GO Annotations indirect mature

microRNAs (12):
hsa-miR-135b-3p, hsa-miR-203a-3p, hsa-miR-222-3p, hsa-miR-26b-5p, hsa-miR-3674, hsa-miR-3929, hsa-miR-4438, hsa-miR-4478, hsa-miR-5680, hsa-miR-6806-5p, hsa-miR-92a-3p, hsa-miR-92b-3p

microRNA set: hydrogen peroxide metabolic process (GO:0042743)
